Organism: Mus musculus
Source: DoRothEA, low-confidence levels D and E
Confidence scale: A (highest, curated) to E (lowest, predicted from motifs or co-expression)

Confidence E, positive mode of regulation (633):
4921504E06Rik, 4933402J07Rik, A1cf, Abcb5, Abcc1, Abhd3, Abi2, Abl2, Acaca, Acadm, Accsl, Acsl1, Acta2, Actl9, Adam17, Adam2, Adam28, Adam30, Adgrf3, Adh7, Agxt2, Akp3, Aldh8a1, Alpi, Alpk1,
Alppl2, Amz1, Ankrd40, Aqp12, Arf2, Arhgap11a, Arhgap32, Arl4d, Astn1, Asxl1, Atm, Atoh1, Atp13a5, Atp5f1b, Atp6ap1l, Atrip, Awat2, AY761185, B230219D22Rik, Bag6, Bak1, Banf2, Barhl2, Baz1a, BC048671,
BC051142, Bcas1, Bcorl1, Bend6, Birc2, Blzf1, Bmp10, Bmp4, Bok, Bpifa1, Bpifa3, Bpifa5, Brd3, Brs3, Btbd3, C2, Cabs1, Cacna1a, Cacna1d, Cacng2, Capn2, Capn9, Card10, Cby2, Ccdc185,
Ccdc70, Ccdc88c, Ccer1, Ccl11, Ccnb3, Cd5l, Cdh22, Cdr2l, Cdsn, Cdx2, Celf6, Cenpc1, Cenpl, Cfap69, Cfb, Cggbp1, Chd9, Chia1, Chil3, Chil4, Chil5, Chil6, Chn2, Chst10, Cimip1,
Cimip4, CK137956, Clec4d, Clgn, Cntn4, Cog5, Col14a1, Colq, Commd5, Cop1, Coq7, Coq9, Cpn1, Cr1l, Csn1s1, Csn3, Cst9, Cstdc2, Ctsg, Ctxn3, Cylc1, Cylc2, Cyp2e1, D7Ertd443e, D8Ertd738e,
Dach2, Dars2, Dazl, Ddi1, Ddx39a, Defa17, Defa2, Defa20, Defa21, Defa22, Defa23, Defa24, Defa25, Defa26, Defa27, Defa28, Defa29, Defa3, Defa30, Defa31, Defa32, Defa33, Defa34, Defa35, Defa36,
Defa37, Defa38, Defa39, Defa40, Defa41, Defa42, Defa43, Defa5, Defb15, Defb21, Defb22, Defb26, Defb34, Defb36, Dgkk, Dip2b, Dis3l2, Dixdc1, Dlec1, Dlg2, Dmd, Dmpk, Dmrt1, Dmrt3, Dmrtb1,
Dmrtc2, Dnajb5, Dnajb8, Dnd1, Dnm2, Dnpep, Dock9, Dppa4, E2f5, Echdc1, Eef2kmt, Elac2, Elf2, Elk4, Ell3, Elmo2, Enox1, Entrep1, Epb41l2, Erg, Ermard, Ermardl2, Esrrg, Evi2, Evi2b,
Exoc4, F9, Fam131a, Fam163a, Fam25a, Fbf1, Fbxl22, Fbxo27, Fbxo4, Fcrl2, Fetub, Fezf2, Fhad1, Fhl1, Fhl2, Flrt3, Fmr1nb, Fn1, Fndc8, Foxa2, Frk, Fryl, Fscb, Fshb, Fxyd7,
G6pc2, Gaa, Galnt12, Garin3, Garin5b, Gbf1, Gcg, Ggt1, Gh, Gja8, Gk2, Glrx3, Gmps, Golga5, Gpr6, Gramd1b, Gria2, Gripap1, Gsap, Guca1a, Guca2b, Gucy2c, Gzmb, Gzmc, H2az2,
H3c10, Hacd3, Hand1, Hao1, Hcrt, Hdac4, Hemgn, Heph, Hexa, Hgsnat, Hhat, Hmgb4, Homez, Hoxa11, Hoxa13, Hoxb13, Hoxc11, Hoxc13, Hoxd10, Hpgds, Hs6st2, Htr2c, Htr3b, Htr5a, Hypk,
Iars2, Ido1, Ier3, Ifrd1, Il10rb, Il1f9, Il36a, Ilf2, Impdh2, Ins1, Ins2, Isx, Itgb2, Itprid2, Jag1, Jakmip2, Kif12, Kif2b, Krit1, Krt31, Krt32, Krt33a, Krt33b, Krt75, Krtap1-5,
Krtap11-1, Krtap3-1, Krtap3-2, Krtap3-3, Krtap4-7, Krtap5-2, Krtap8-1, Laptm4a, Lbhd1, Lca5, Lcn8, Lef1, Lgals4, Lgi4, Lhx3, Lipa, Lnx1, Lox, Lrrc10, Lrrc37a, Lrrc8b, Lrrtm3, Lsmem1, Lta4h, Ltbp4,
Ly86, Map2k1, Marchf11, Mbl2, Med19, Mgst3, Mid2, Mlst8, Mmab, Mmd2, Mobp, Mon2, Mro, Mroh2a, Mrtfb, Ms4a12, Ms4a15, Ms4a3, Msra, Mt4, Mtus1, Mvk, Myh11, Myod1, N4bp2l1,
N4bp2l2, Nabp1, Naif1, Nat10, Nbeal1, Nceh1, Ndfip1, Ndn, Ndufb6, Neb, Nedd4, Nek11, Net1, Neurod6, Nf1, Nhlh2, Ninl, Nkx2-3, Nod1, Nova1, Noxred1, Nr0b1, Nrbp2, Nrxn1, Nrxn2,
Nrxn3, Nufip1, Numb, Nxph1, Oas3, Opa3, Or10h28, Or11h6, Or13c3, Or13c9, Or2a14, Or2a54, Or2a56, Or2t6, Or4a39, Or4a73, Or4a78, Or4a80, Or51f1, Or51f1d, Or51f1e, Or5d14, Or5d36, Or5k1, Or5k1b,
Or6c6, Or6c68, Or6c6b, Or6c6c, Os9, Osbp, Otop2, Otop3, Otos, Otx2, Padi3, Paip2b, Papolb, Parpbp, Pax2, Pcm1, Pdc, Pdcl, Pdcl2, Pde4d, Pde6b, Pdha2, Pgk2, Pglyrp4, Phax,
Pla2g2f, Plcz1, Plek, Plekhm3, Plk5, Plod3, Plppr1, Plppr5, Pmch, Pmp22, Pnma5, Pou3f4, Ppm1k, Ppox, Ppp1r12b, Ppp1r3c, Ppp3cc, Prdm15, Prdx1, Prkag2, Prkcz, Prodh2, Prok1, Prr9, Psd3,
Pskh1, Psme4, Pth, Ptpn4, Ptprn, Ptprq, Rab5b, Radil, Ralgapa1, Rbbp8, Rbm4, Rcan1, Reep3, Reg4, Rit2, Rnf220, Rpl10l, Rprd1b, Rps19, Rptn, Rspo2, Rsrc1, Rsrc2, Rtn1, Rtn3,
Runx1t1, Saa4, Sec22a, Selp, Sema3c, Semg1, Sephs2, Sepsecs, Serinc1, Serinc4, Serpina7, Serpinb11, Serpinb12, Serpinb3a, Serpinb3b, Serpinb3c, Serpinb3d, Sertm2, Setdb1, Sgtb, Sh3d19, Sim1, Six6, Ska1, Slc10a2,
Slc13a2, Slc17a4, Slc17a6, Slc22a21, Slc22a5, Slc22a6, Slc25a25, Slc25a31, Slc25a37, Slc2a2, Slc35a3, Slc45a3, Slc4a4, Slc51a, Slc5a12, Slc9b1, Slco1b2, Slco6c1, Slco6d1, Slfn1, Slfn2, Slfn3, Slfn4, Slitrk1, Smim8,
Snx29, Sohlh1, Spaca1, Spaca3, Spaca7, Spart, Spata16, Spata3, Spata31d1a, Spata31d1b, Spata31d1c, Spata31d1d, Spem1, Spem2, Spink4, Spink8, Spmap2, Spmip9, Sppl2c, Sprr3, Sprr4, Srbd1, Srpk2, Srrm1, Srsf11,
St7, St8sia6, Stam, Stard13, Stim1, Ston2, Strc, Strip2, Sub1, Sugt1, Sulf1, Svs3a, Svs3b, Synrg, Taf3, Tafa1, Tbata, Tbc1d21, Tcf4, Tcl1, Tdrd3, Tekt5, Tesk2, Tex44, Tex55,
Tfap2a, Thpo, Thsd7a, Ticrr, Tjp2, Tktl2, Tlx1, Tmco5a, Tmem201, Tmem270, Tmigd1, Tmprss11f, Tmx2, Tnfrsf11a, Tnpo3, Tox, Traf4, Trio, Triobp, Ttbk1, Ttn, Tysnd1, Ubap2, Ube2w, Ugt1a10,
Ugt1a8, Ugt1a9, Ugt2a3, Ulbp1, Umod, Unc93a, Unc93a2, Uncx, Usp40, Usp6nl, Vopp1, Vps13c, Wbp1l, Wrn, Xdh, Xpr1, Xxylt1, Zbtb7c, Zfp280b, Zfp457, Zfp513, Zfp553, Zfp595, Zfp711, Zfp738,
Zfp82, Zfp953, Zfr, Zic3, Zic5, Zmym2, Zng1, Znrf4

Transcription factor: Hoxd13 (homeobox D13)
